Organism: Homo sapiens
Source: Human Phenotype Ontology gene annotations
Further genes annotated only to more specific terms: 2770

Genes with this phenotype in their diseases (39):
- AFG2A (AAA ATPase AFG2A): Microcephaly-intellectual disability-sensorineural hearing loss-epilepsy-abnormal muscle tone syndrome (ORPHA:457351, frequent)
- SRD5A3 (steroid 5 alpha-reductase 3): SRD5A3-CDG (ORPHA:324737, frequent)
- SON (SON DNA and RNA binding protein): ZTTK syndrome (ORPHA:500150, very frequent)
- FKRP (fukutin related protein): Congenital muscular dystrophy with cerebellar involvement (ORPHA:370959, frequent)
- MBTPS2 (membrane bound transcription factor peptidase, site 2): BRESEK syndrome (ORPHA:85284, very frequent)
- VANGL2 (VANGL planar cell polarity protein 2): Isolated exencephaly (ORPHA:563612, frequent)
- GMPPB (GDP-mannose pyrophosphorylase B): Congenital muscular dystrophy with cerebellar involvement (ORPHA:370959, frequent)
- TICAM1 (TIR domain containing adaptor molecule 1): Herpes simplex virus encephalitis (ORPHA:1930, very frequent)
- AUTS2 (activator of transcription and developmental regulator AUTS2): Autism spectrum disorder due to AUTS2 deficiency (ORPHA:352490, occasional)
- ALG13 (ALG13 UDP-N-acetylglucosaminyltransferase subunit): ALG13-CDG (ORPHA:324422, occasional)
- CPT2 (carnitine palmitoyltransferase 2): Carnitine palmitoyl transferase II deficiency, neonatal form (ORPHA:228308, frequent)
- TRAPPC9 (trafficking protein particle complex subunit 9): Intellectual disability-obesity-brain malformations-facial dysmorphism syndrome (ORPHA:352530, very frequent)
- KCNH1 (potassium voltage-gated channel subfamily H member 1): Temple-Baraitser syndrome (ORPHA:420561, frequent)
- TLR3 (toll like receptor 3): Herpes simplex virus encephalitis (ORPHA:1930, very frequent)
- POMGNT1 (protein O-linked mannose N-acetylglucosaminyltransferase 1 (beta 1,2-)): Congenital muscular dystrophy with cerebellar involvement (ORPHA:370959, frequent)
- ADNP (activity dependent neuroprotector homeobox): Helsmoortel-Van der Aa syndrome (ORPHA:404448, frequent)
- SPART (spartin): Autosomal recessive spastic paraplegia type 20 (ORPHA:101000, frequent)
- POMK (protein O-mannose kinase): Congenital muscular dystrophy with cerebellar involvement (ORPHA:370959, frequent)
- MTHFR (methylenetetrahydrofolate reductase): Isolated exencephaly (ORPHA:563612, frequent)
- MMACHC (metabolism of cobalamin associated C): Methylmalonic acidemia with homocystinuria, type cblC (ORPHA:79282, very rare)
- PACS1 (phosphofurin acidic cluster sorting protein 1): Schuurs-Hoeijmakers syndrome (ORPHA:329224, frequent)
- DLL1 (delta like canonical Notch ligand 1): neurodevelopmental disorder with nonspecific brain abnormalities and with or without seizures (OMIM:618709, 11/15)
- FBXW7 (F-box and WD repeat domain containing 7): developmental delay, hypotonia, and impaired language (OMIM:620012, 13/17)
- TBK1 (TANK binding kinase 1): Herpes simplex virus encephalitis (ORPHA:1930, very frequent)
- PRMT7 (protein arginine methyltransferase 7): Short stature-brachydactyly-obesity-global developmental delay syndrome (ORPHA:464288, frequent)
- PDHA1 (pyruvate dehydrogenase E1 subunit alpha 1): Pyruvate dehydrogenase E1-alpha deficiency (ORPHA:79243, frequent)
- UNC93B1 (unc-93B1 regulator of TLR signaling): Herpes simplex virus encephalitis (ORPHA:1930, very frequent)
- TRAF3 (TNF receptor associated factor 3): Herpes simplex virus encephalitis (ORPHA:1930, very frequent)
- WAC (WW domain containing adaptor with coiled-coil): Facial dysmorphism-developmental delay-behavioral abnormalities syndrome due to 10p11.21p12.31 microdeletion (ORPHA:284169, very frequent)
- LONP1 (lon peptidase 1, mitochondrial): Pyruvate dehydrogenase E1-alpha deficiency (ORPHA:79243, frequent)
- AHDC1 (AT-hook DNA binding motif containing 1): AHDC1-related intellectual disability-obstructive sleep apnea-mild dysmorphism syndrome (ORPHA:412069, frequent)
- THOC6 (THO complex subunit 6): THOC6-related developmental delay-microcephaly-facial dysmorphism syndrome (ORPHA:363444, frequent)
- SOX5 (SRY-box transcription factor 5): Developmental and speech delay due to SOX5 deficiency (ORPHA:313892, frequent)
- MAN1B1 (mannosidase alpha class 1B member 1): MAN1B1-CDG (ORPHA:397941, frequent)
- CNOT1 (CCR4-NOT transcription complex subunit 1): Pancreatic agenesis-holoprosencephaly syndrome (ORPHA:556955, frequent)
- POMT2 (protein O-mannosyltransferase 2): Congenital muscular dystrophy with cerebellar involvement (ORPHA:370959, frequent)
- ADAT3 (adenosine deaminase tRNA specific 3): Intellectual disability-strabismus syndrome (ORPHA:363528, frequent)
- MID1 (midline 1): Opitz GBBB syndrome (ORPHA:2745, occasional)
- POMT1 (protein O-mannosyltransferase 1): Congenital muscular dystrophy with cerebellar involvement (ORPHA:370959, frequent)

Genes in whose patients this phenotype was looked for and not seen (2):
- DHRS3 : craniosynostosis-scoliosis syndrome (OMIM:621499, 0/1)
- SEPHS1 (selenophosphate synthetase 1): Ververi-Brady syndrome 2 (OMIM:621325, 0/5)

Phenotype: Abnormal brain morphology
A structural abnormality of the brain, which has as its parts the forebrain, midbrain, and hindbrain.
Identifier: HP:0012443
Synonyms: Abnormal shape of brain; Abnormality of brain morphology; Abnormality of the brain
Parent terms: is a Morphological central nervous system abnormality
Child terms with annotated genes: Kernicterus (2); Holoprosencephaly (83); Abnormal cerebral ventricle morphology (1027); Abnormal brainstem morphology (297); Abnormal midbrain morphology (82); Abnormal hindbrain morphology (1087); Brain atrophy (839); Abnormal pituitary gland morphology (372); Iron accumulation in brain (16); Abnormal pineal morphology (14); Brain neoplasm (16); Abnormal forebrain morphology (2223); Abnormal cerebral vascular morphology (394)
